Gene set: GOBP_INSULIN_SECRETION_INVOLVED_IN_CELLULAR_RESPONSE_TO_GLUCOSE_STIMULUS
Species: Mus musculus
Database: MSigDB 2026.2.Mm, GO biological process
Description: insulin secretion involved in cellular response to glucose stimulus
Exact source: GO:0035773

Members (129):
- Abca12 (ATP-binding cassette, sub-family A member 12)
- Abcc8 (ATP-binding cassette, sub-family C member 8)
- Abcg1 (ATP binding cassette subfamily G member 1)
- Adcy5 (adenylate cyclase 5)
- Adcy8 (adenylate cyclase 8)
- Adra2a (adrenergic receptor, alpha 2a)
- Agt (angiotensinogen)
- Aldoa (aldolase A, fructose-bisphosphate)
- Arrb1 (arrestin, beta 1)
- Atg7 (autophagy related 7)
- Bad (BCL2-associated agonist of cell death)
- Baiap3 (BAI1-associated protein 3)
- Birc5 (baculoviral IAP repeat-containing 5)
- Brsk2 (BR serine/threonine kinase 2)
- C1qtnf12 (C1q and tumor necrosis factor related 12)
- C2cd2l (C2 calcium-dependent domain containing 2-like)
- Cacna1c (calcium channel, voltage-dependent, L type, alpha 1C subunit)
- Cacna1d (calcium channel, voltage-dependent, L type, alpha 1D subunit)
- Cacna1e (calcium channel, voltage-dependent, R type, alpha 1E subunit)
- Cacna2d1 (calcium channel, voltage-dependent, alpha2/delta subunit 1)
- Cacng4 (calcium channel, voltage-dependent, gamma subunit 4)
- Camk2n1 (calcium/calmodulin-dependent protein kinase II inhibitor 1)
- Camp (cathelicidin antimicrobial peptide)
- Cartpt (CART prepropeptide)
- Ccdc186 (coiled-coil domain containing 186)
- Cdk16 (cyclin dependent kinase 16)
- Cga (glycoprotein hormones, alpha subunit)
- Cpe (carboxypeptidase E)
- Crh (corticotropin releasing hormone)
- Crhr2 (corticotropin releasing hormone receptor 2)
- Dynll1 (dynein light chain LC8-type 1)
- Efna5 (ephrin A5)
- Eny2 (ENY2 transcription and export complex 2 subunit)
- Epha5 (Eph receptor A5)
- Fkbp1b (FK506 binding protein 1b)
- Foxa2 (forkhead box A2)
- Fshb (follicle stimulating hormone beta)
- Fshr (follicle stimulating hormone receptor)
- Fto (FTO alpha-ketoglutarate dependent dioxygenase)
- Gcg (glucagon)
- Ghrl (ghrelin)
- Gnas (GNAS complex locus)
- Gpld1 (glycosylphosphatidylinositol specific phospholipase D1)
- Gpr27 (G protein-coupled receptor 27)
- Gpr39 (G protein-coupled receptor 39)
- Gpr68 (G protein-coupled receptor 68)
- Gprc6a (G protein-coupled receptor, family C, group 6, member A)
- Hcfc1 (host cell factor C1)
- Hif1a (hypoxia inducible factor 1, alpha subunit)
- Hmgcr (3-hydroxy-3-methylglutaryl-Coenzyme A reductase)
- Hmgn3 (high mobility group nucleosomal binding domain 3)
- Jagn1 (jagunal vesicle mediated transporter 1)
- Kcnk16 (potassium channel, subfamily K, member 16)
- Kif5b (kinesin family member 5B)
- Klf7 (Kruppel-like transcription factor 7 (ubiquitous))
- Lepr (leptin receptor)
- Lrp1 (low density lipoprotein receptor-related protein 1)
- Lrp5 (low density lipoprotein receptor-related protein 5)
- Map4k4 (mitogen-activated protein kinase kinase kinase kinase 4)
- Mir130a (microRNA 130a)
- Mir200a (microRNA 200a)
- Mir410 (microRNA 410)
- Mlxipl (MLX interacting protein-like)
- Mpc2 (mitochondrial pyruvate carrier 2)
- Mrgpre (MAS-related GPR, member E)
- Mup1 (major urinary protein 1)
- Mup11 (major urinary protein 11)
- Mup2 (major urinary protein 2)
- Mup3 (major urinary protein 3)
- Mup4 (major urinary protein 4)
- Mup5 (major urinary protein 5)
- Myh9 (myosin, heavy polypeptide 9, non-muscle)
- Myt1 (myelin transcription factor 1)
- Nadk (NAD kinase)
- Ncoa6 (nuclear receptor coactivator 6)
- Ndufaf2 (NADH:ubiquinone oxidoreductase complex assembly factor 2)
- Nmu (neuromedin U)
- Nmur1 (neuromedin U receptor 1)
- Nr1d1 (nuclear receptor subfamily 1, group D, member 1)
- Nr1h4 (nuclear receptor subfamily 1, group H, member 4)
- Nrxn1 (neurexin I)
- Osbp (oxysterol binding protein)
- Oxct1 (3-oxoacid CoA transferase 1)
- Pde1c (phosphodiesterase 1C)
- Pde3b (phosphodiesterase 3B, cGMP-inhibited)
- Pde4c (phosphodiesterase 4C, cAMP specific)
- Pde8b (phosphodiesterase 8B)
- Pdx1 (pancreatic and duodenal homeobox 1)
- Pim3 (Pim3, proto-oncogene, serine/threonine kinase)
- Piwil4 (piwi-like RNA-mediated gene silencing 4)
- Pla2g6 (phospholipase A2, group VI)
- Ppard (peroxisome proliferator activator receptor delta)
- Ppp3cb (protein phosphatase 3, catalytic subunit, beta isoform)
- Prkaca (protein kinase, cAMP dependent, catalytic, alpha)
- Prkce (protein kinase C, epsilon)
- Prkn (parkin RBR E3 ubiquitin protein ligase)
- Ptpmt1 (protein tyrosine phosphatase, mitochondrial 1)
- Ptprn (protein tyrosine phosphatase receptor type N)
- Ptprn2 (protein tyrosine phosphatase receptor type N polypeptide 2)
- Rab11b (RAB11B, member RAS oncogene family)
- Rab11fip2 (RAB11 family interacting protein 2 (class I))
- Rab11fip5 (RAB11 family interacting protein 5 (class I))
- Rac1 (Rac family small GTPase 1)
- Raf1 (Raf1 proto-oncogene, serine/threonine kinase)
- Rbm4 (RNA binding motif protein 4)
- Rfx6 (regulatory factor X, 6)
- Selenot (selenoprotein T)
- Sidt2 (SID1 transmembrane family, member 2)
- Sirt1 (sirtuin 1)
- Slc25a12 (solute carrier family 25 (mitochondrial carrier, Aralar), member 12)
- Slc2a2 (solute carrier family 2 (facilitated glucose transporter), member 2)
- Slc9b2 (solute carrier family 9, subfamily B (NHA2, cation proton antiporter 2), member 2)
- Sri (sorcin)
- Stx4a (syntaxin 4A (placental))
- Stxbp4 (syntaxin binding protein 4)
- Sybu (syntabulin (syntaxin-interacting))
- Syt13 (synaptotagmin XIII)
- Syt4 (synaptotagmin IV)
- Tbc1d1 (TBC1 domain family, member 1)
- Tcf7l2 (transcription factor 7 like 2, T cell specific, HMG box)
- Tgs1 (trimethylguanosine synthase 1)
- Tiam1 (T cell lymphoma invasion and metastasis 1)
- Trpa1 (transient receptor potential cation channel, subfamily A, member 1)
- Trpm4 (transient receptor potential cation channel, subfamily M, member 4)
- Trpm5 (transient receptor potential cation channel, subfamily M, member 5)
- Tunar (Tcl1 upstream neural differentiation associated RNA)
- Ucp2 (uncoupling protein 2 (mitochondrial, proton carrier))
- Vsnl1 (visinin-like 1)
- Zbed6 (zinc finger, BED type containing 6)
